activated
Homo sapiens, Harmonizome dataset GeneRIF Biological Term Annotations

Set type: biological term
Association: gene-biological term associations from literature-supported statements describing functions of genes
Measurement: association by literature curation

Genes (1729):
A2M, AAK1, ABCB1, ABCC1, ABCC11, ABCC8, ABCG2, ABI1, ABL1, ABL2, ACACA, ACE, ACKR3, ACKR5, ACLY, ACP5, ACTA1, ACTA2, ACTB, ACTL6A, ACVR1, ADA, ADAM10, ADAM12, ADAM17,
ADAM19, ADAM28, ADAMTS13, ADAMTS5, ADCYAP1, ADGRE5, ADIPOQ, ADORA1, ADORA3, ADRA1A, ADRB1, ADRB2, AFF3, AGER, AGO1, AGT, AGTR1, AGTR2, AHR, AICDA, AIF1, AIFM1, AIMP2, AIRE, AKAP12,
AKAP13, AKR1B1, AKT1, AKT1S1, AKT2, AKT3, ALCAM, ALDH1A1, ALK, ALMS1, ALOX15B, ALOX5, ALPL, AMBRA1, ANGPT1, ANGPT2, ANLN, ANO1, ANO6, ANXA1, ANXA2, ANXA5, ANXA6, ANXA8, APBA2,
APBB1, APC, APEX1, APLN, APLNR, APOA1, APOBEC3G, APOC2, APOC3, APOE, APOH, APP, APPL1, AQP3, AQP4, AR, AREG, ARF1, ARF6, ARG1, ARG2, ARHGAP1, ARHGAP21, ARHGAP24, ARHGDIA,
ARHGDIB, ARHGEF12, ARHGEF2, ARHGEF25, ARIH1, ARIH2, ARL1, ARNT, ARRB1, ARRB2, ARRDC3, ASAP1, ASCL1, ASGR1, ASGR2, ASIC5, ASNS, ASRGL1, ATF2, ATF3, ATF4, ATF6, ATG5, ATM, ATOX1,
ATR, ATRAID, ATXN7, AURKA, AURKB, AVPR2, AXIN2, AXL, B2M, B3GALT5, B3GALT5-AS1, BAALC, BACE1, BAD, BAG6, BAIAP2, BAK1, BANF1, BATF, BAX, BBC3, BCAR1, BCL10, BCL2, BCL2L1,
BCL2L11, BCR, BDNF, BECN1, BEST1, BEST2, BEST3, BEST4, BHLHE40, BID, BIN1, BIRC3, BIRC5, BMP2, BMP4, BMX, BRAF, BRCA1, BRD2, BRD3, BRD4, BSG, BTF3, BTG2, BTG3,
BTK, C1QBP, C1R, C2CD2, C3, C4BPB, C5, C5AR1, CA9, CACNA1B, CACNA1C, CACNA1E, CACNA1H, CACNB2, CADM1, CALCOCO1, CALR, CAMK2G, CAMK4, CAPN1, CAPN2, CAPN7, CASP1, CASP10, CASP2,
CASP3, CASP6, CASP7, CASP8, CASP9, CASR, CAT, CATSPER1, CAV1, CBL, CBS, CBX3, CBX5, CCAT1, CCL11, CCL18, CCL2, CCL20, CCL22, CCL26, CCL4, CCL5, CCL8, CCN1, CCN2,
CCND1, CCND2, CCND3, CCNE1, CCNT1, CCR1, CCR3, CCR4, CCR5, CCR6, CCR7, CCR8, CCR9, CD14, CD151, CD160, CD163, CD164, CD1A, CD1C, CD1D, CD200, CD209, CD226, CD27,
CD274, CD28, CD38, CD4, CD40, CD40LG, CD44, CD47, CD5, CD58, CD59, CD6, CD69, CD70, CD72, CD74, CD80, CD83, CD84, CD86, CD8A, CD8B, CD96, CDC42, CDC42SE1,
CDC6, CDCA7, CDH1, CDH13, CDH2, CDH5, CDK1, CDK11A, CDK2, CDK4, CDK5, CDK6, CDK9, CDKN1A, CDKN1B, CDKN1C, CDKN2A, CDT1, CDX1, CDX2, CEACAM1, CEACAM5, CEBPA, CEBPB, CEBPE,
CEMP1, CENPW, CFD, CFH, CFL1, CFLAR, CFTR, CGB3, CHD1L, CHEK1, CHEK2, CHIA, CHIT1, CHMP4A, CHMP5, CHN2, CHRM3, CHRNA7, CHRNE, CHUK, CIITA, CLCN3, CLCN5, CLCN7, CLDN14,
CLEC2D, CLEC9A, CLSPN, CLU, CMA1, CNR1, CNR2, COL18A1-AS1, COL1A1, COL2A1, COL4A1, COL4A3, COPS5, CORT, CPB2, CPM, CR1, CR2, CRABP1, CREB1, CREB3, CREB3L3, CREBBP, CREBZF, CRH,
CRIP2, CRLF2, CRP, CRTAM, CRTC1, CRYAA, CRYBA1, CRYBB2, CSF1, CSF1R, CSF2, CSF3R, CSK, CSNK1A1, CSNK2A1, CSNK2B, CSTF2, CTLA4, CTNNA1, CTNNB1, CTPS1, CTSB, CTSD, CTSV, CTTN,
CX3CL1, CXADR, CXCL1, CXCL10, CXCL11, CXCL12, CXCL16, CXCL2, CXCL8, CXCL9, CXCR2, CXCR3, CXCR4, CYBB, CYCS, CYLD, CYP19A1, CYP24A1, CYP2A6, CYP2S1, CYP3A4, CYP3A5, CYP7A1, CYTIP, DCD,
DCSTAMP, DCTN1, DDIT3, DDR1, DDX43, DEDD, DEF6, DEFB1, DEFB103B, DEFB104A, DEFB4A, DFFB, DGKQ, DHX32, DIABLO, DIAPH3, DICER1, DISC1, DLL4, DLX3, DLX5, DMBT1, DMD, DNALI1, DNASE1L2,
DOCK9, DPP4, DRAM1, DRD1, DRD2, DRD3, DTL, DUSP1, DUSP10, DUSP16, DUSP4, DUX4L1, DVL1, DYSF, E2F1, EBAG9, ECE1, EDN1, EDN2, EEF2, EFNB1, EFNB2, EGF, EGFR, EGR1,
EGR3, EIF1AX, EIF2A, EIF2AK2, EIF2AK3, EIF2S1, EIF4E, EIF4EBP1, ELANE, ELAVL1, ELF1, ELF4, ELK1, EN1, ENO1, ENPP2, EP300, EP400, EPAS1, EPCAM, EPCIP, EPHA2, EPHA4, EPHB1, EPHB2,
EPN1, EPO, EPOR, EPS15, ERAS, ERBB2, ERBB3, ERBB4, ERLIN1, ERLIN2, ERN1, ERRFI1, ESR1, ESR2, ESRRA, ETS1, ETV3, ETV6, EZH2, EZR, F10, F11, F11R, F12, F13A1,
F13B, F2, F2R, F2RL1, F2RL2, F2RL3, F3, F5, F7, F8, F9, FAAH, FABP7, FADD, FANCA, FANCD2, FAP, FAS, FASLG, FASN, FAT1, FCGR1A, FCGR2A, FCGR2B, FCGR3A,
FDCSP, FDPS, FER, FERMT3, FES, FFAR1, FFAR2, FFAR4, FGA, FGB, FGF10, FGF19, FGF2, FGF7, FGFR1, FGFR2, FGFR3, FGFR4, FGG, FHIT, FHOD1, FIP1L1, FKRP, FLI1, FLT3,
FLT3LG, FLT4, FMNL1, FN1, FNBP1, FOLR2, FOSL1, FOXA2, FOXM1, FOXO1, FOXO3, FOXO4, FOXP3, FOXR1, FPR2, FRAT1, FRS2, FRS3, FTCD, FTMT, FURIN, FYN, FZD2, GAB1, GAB2,
GABARAP, GABBR1, GABBR2, GABPA, GABRD, GADD45A, GADD45G, GAPDH, GAS6, GATA1, GATA4, GCGR, GCK, GCM1, GDF2, GDF5, GDNF, GFER, GGCX, GGT1, GHR, GHRL, GIMAP5, GJA1, GJB1,
GLG1, GLI1, GLP1R, GLS, GMDS, GMNN, GNA11, GNA12, GNAI1, GNAI2, GNAI3, GNAO1, GNAQ, GNAS, GNAZ, GNB1, GNGT1, GNLY, GNRH1, GP1BA, GP5, GP6, GP9, GPR132, GPR17,
GPR4, GPR55, GPX4, GRB14, GRB2, GRIA1, GRIK1, GRIN1, GRK2, GRM1, GRN, GRPR, GSK3A, GSK3B, GULP1, GZMB, GZMK, H2AX, H2BC12L, H3-3A, H3-4, HACE1, HAMP, HAS1, HAVCR1,
HAVCR2, HBA2, HBB, HBD, HBG2, HCAR2, HCAR3, HCK, HCN1, HCN4, HCST, HDAC1, HES1, HFE, HGF, HGFAC, HHIP, HIF1A, HIPK2, HIVEP3, HK2, HK3, HLA-B, HLA-E, HLA-F,
HLA-G, HLX, HMGB1, HMOX1, HNF4A, HNRNPC, HNRNPK, HNRNPUL1, HOMER2, HOMER3, HOTAIR, HOXA9, HOXB5, HOXB6, HOXB7, HPN, HPSE, HPX, HRAS, HRG, HRH2, HSD17B10, HSF1, HSH2D, HSP90AA1,
HSP90AA2P, HSP90AB1, HSP90B1, HSPA5, HSPA8, HSPB1, HSPB8, HTT, IAPP, ICAM1, ICAM2, ICAM3, ICOS, ICOSLG, ID1, IDH1, IDO1, IFI27, IFIH1, IFITM1, IFN1@, IFNA1, IFNB1, IFNG, IFNL1,
IFNL3, IGF1, IGF1R, IGFBP2, IGFBP3, IGFBP5, IGFBP7, IGH, IGSF8, IHH, IKBKB, IKBKG, IKZF1, IL10, IL12A, IL12B, IL13, IL15, IL17A, IL17RD, IL18, IL1A, IL1B, IL2, IL21,
IL21R, IL22, IL23A, IL25, IL27, IL2RA, IL31, IL32, IL33, IL4, IL4I1, IL5, IL6, IL6R, IL6ST, IL7, IL7R, ILK, INHBA, INPP5D, INS, INSL3, INSR, IQSEC1, IRAK1,
IRF1, IRF3, IRF4, IRF5, IRF7, IRF8, IRS1, IST1, ITGA1, ITGA2, ITGA2B, ITGA3, ITGA4, ITGA5, ITGA6, ITGAE, ITGAL, ITGAM, ITGAV, ITGB1, ITGB2, ITGB3, ITGB4, ITGB5, ITGB6,
ITGB7, ITPR1, ITSN1, JAG1, JAK1, JAK2, JAK3, JUN, JUNB, JUND, KAT2B, KAT5, KCNA3, KCNA5, KCNE1, KCNH2, KCNJ12, KCNJ2, KCNJ6, KCNK18, KCNN3, KCNN4, KDM2A, KDR, KEAP1,
KHDRBS1, KIR2DL3, KIR2DL4, KIR3DL1, KIRREL2, KIT, KITLG, KL, KLF2, KLF4, KLF5, KLF6, KLK1, KLK14, KLK3, KLK8, KLRB1, KLRC1, KLRD1, KLRG1, KLRK1, KMT2E, KNG1, KRAS, KRTAP11-1,
KRTAP13-2, KRTAP13-4, KRTAP19-5, L1CAM, L3MBTL1, LAG3, LASP1, LAT, LCK, LCN2, LCP1, LCP2, LDHA, LDLR, LEP, LEPR, LGALS1, LGALS2, LGALS3, LGALS4, LGALS9, LGMN, LHCGR, LILRA4, LIMK1,
LIN28A, LINC00315, LINC00319, LINC00479, LMNA, LMNB1, LMO1, LOC100422561, LPCAT3, LPL, LRP1, LRRC26, LRRC32, LST1, LTB4R, LTF, LY96, LYN, MAD1L1, MADCAM1, MAFF, MAFIP, MAGEA3, MAGEB2, MAGEC2,
MALT1, MAML2, MAOA, MAP1LC3A, MAP1LC3B, MAP2K1, MAP2K2, MAP2K3, MAP2K4, MAP2K6, MAP2K7, MAP3K1, MAP3K11, MAP3K14, MAP3K2, MAP3K3, MAP3K5, MAP3K7, MAP3K8, MAPK1, MAPK14, MAPK3, MAPK7, MAPK8, MAPK8IP3,
MAPK9, MAPKAPK2, MAPT, MARCKS, MAS1, MAS1L, MAVS, MC1R, MCAM, MCF2L, MCL1, MCM10, MCM3AP, MCM7, MCOLN2, MDC1, MDK, MDM2, MECOM, MED1, MEF2C, MEFV, MEIS1, MEN1, MEP1B,
MERTK, MET, METTL9, MGMT, MIB2, MICA, MIF, MIP, MIR132, MIR143, MIR145, MIR155, MIR17HG, MIR181B1, MIR181D, MIR192, MIR194-1, MIR200C, MIR202, MIR21, MIR215, MIR223, MIR24-1, MIR29A, MIR29B1,
MIR30E, MIR371A, MIR375, MIR378A, MIR506, MIR512-1, MIR517A, MIR519A1, MIR568, MIR605, MIR9-1, MITF, MKNK1, MLH1, MLYCD, MMP1, MMP13, MMP2, MMP3, MMP7, MMP8, MMP9, MMRN1, MN1, MOG,
MORC3, MOS, MPO, MRAP, MRC1, MRE11, MRGPRD, MRGPRX2, MRTFA, MS4A1, MSH2, MSH6, MSN, MST1R, MT3, MTMR4, MTOR, MTPN, MUC1, MUC5AC, MUC5B, MUSK, MX1, MX2, MYC,
MYCBP2, MYCN, MYCT1, MYD88, MYDGF, MYH10, MYH9, MYL4, MYLK, MYO18A, MYO5A, MYOCD, MZF1, NAAA, NAGPA, NAMPT, NAPEPLD, NBN, NCAM1, NCF2, NCOA2, NCOA3, NCOR1, NCOR2, NCR1,
NCR2, NDRG1, NEDD4, NEK6, NEK7, NEK9, NEU2, NEU3, NEWENTRY, NF1, NFAT5, NFATC1, NFATC2, NFATC2IP, NFATC3, NFATC4, NFE2L2, NFKB1, NFKB2, NFKBIA, NFKBIZ, NFU1, NHERF1, NISCH, NKX2-1,
NKX2-5, NKX3-2, NLK, NLRP3, NME1, NMNAT1, NOD1, NOD2, NODAL, NOS2, NOS3, NOTCH1, NOTCH3, NOTCH4, NOX1, NOX4, NPHS1, NPM1, NPPB, NPPC, NPR1, NPR2, NQO1, NR0B2, NR1H2,
NR1H3, NR1H4, NR1I2, NR1I3, NR2C2, NR2F1, NR3C1, NR3C2, NR4A1, NR4A2, NR4A3, NR5A1, NR5A2, NRAS, NRG1, NRL, NRTN, NSMAF, NTRK1, NTRK2, NTRK3, NTSR1, NUAK1, NUAK2, NUMA1,
NUMB, NUP98, OAS1, OAZ1, OPA1, OPN3, OPN4, OPRM1, ORAI1, ORMDL3, OSM, OSMR, P2RX2, P2RX7, P2RY1, P2RY12, P2RY2, PABPC1, PADI2, PAEP, PAK1, PAK2, PAK4, PANX1, PAPPA,
PARK7, PARP1, PAX5, PAX6, PAX9, PCBP1, PCP4, PDCD1, PDCD2, PDCD2L, PDE1A, PDE3B, PDE4A, PDE4B, PDE5A, PDGFA, PDGFB, PDGFD, PDGFRA, PDGFRB, PDIA5, PDPK1, PDPN, PDX1, PEA15,
PECAM1, PEG10, PELI2, PF4, PF4V1, PFKFB4, PGM1, PGR, PHB1, PHLPP1, PI3, PI4K2A, PIAS1, PIAS2, PIAS3, PIAS4, PIBF1, PICALM, PIEZO2, PIK3C2B, PIK3C3, PIK3CA, PIK3CB, PIK3CD, PIK3CG,
PIK3R1, PIK3R3, PIN1, PINK1, PIP5K1C, PITX1, PLA1A, PLA2G2A, PLA2G4A, PLA2G5, PLAAT4, PLAT, PLAU, PLAUR, PLCB1, PLCB3, PLCG1, PLCG2, PLD1, PLD2, PLG, PLK1, PLK3, PLSCR1, PLVAP,
PMCH, PML, PMS2, POLDIP3, POMC, POU4F1, POU5F1, PPARA, PPARD, PPARG, PPARGC1A, PPBP, PPIA, PPM1A, PPM1D, PPP1R14D, PPP2CB, PPP2R1A, PPP3CA, PPP3CB, PPP3R1, PPP5C, PRAME, PRDM9, PRDX1,
PREX1, PRF1, PRKAA1, PRKAA2, PRKAB1, PRKACA, PRKACB, PRKAR2A, PRKCA, PRKCB, PRKCD, PRKCE, PRKCQ, PRKCZ, PRKD1, PRKD2, PRKD3, PRKDC, PRKG1, PRKN, PRKRA, PRL, PRLR, PROC, PROCR,
PRODH, PROM1, PROS1, PRR7, PRSS1, PRSS2, PRSS50, PRTN3, PSEN1, PSMB1, PTCH1, PTEN, PTGDR2, PTGDS, PTGES, PTGS2, PTH, PTH1R, PTHLH, PTK2, PTK2B, PTK6, PTPA, PTPN11, PTPN12,
PTPN6, PTPRC, PTPRK, PTPRZ1, PTX3, PYCARD, RAB11A, RAB23, RAB35, RAB3A, RAB7A, RAC1, RAC2, RACK1, RAD50, RAD51, RADIL, RAF1, RAG1, RAG2, RALA, RALB, RALBP1, RANBP1, RAP1A,
RAP1GAP, RAP1GDS1, RAPGEF3, RARA, RARRES2, RASGRF1, RASGRF2, RASGRP1, RASSF2, RB1, RBBP8, RBP1, RBPJ, REL, RELA, RELB, REN, RENBP, RET, RFFL, RFWD3, RGS2, RGS3, RGS4, RGS5,
RHOA, RHOB, RHOC, RHOD, RHOG, RHOJ, RIC1, RIGI, RIOK1, RNF168, RNF31, ROCK1, ROCK2, ROR1, ROR2, RORA, RPS14, RPS6, RPS6KA1, RPS6KA3, RPS6KA5, RPS6KB1, RPS6KB2, RRAS, RRAS2,
RRM2, RRN3, RUNX1, RUNX1T1, RUNX3, RXFP2, RXRA, RXRB, RYK, RYR1, S100A4, S100A8, S100A9, S100B, S100P, S1PR1, SAA1, SAG, SALL4, SCGB3A1, SCNN1D, SCNN1G, SCRIB, SDC1, SDC2,
SDC4, SELE, SELP, SEMA3A, SERPINA1, SERPINA3, SERPINA5, SERPINB2, SERPINB3, SERPINB4, SERPINC1, SERPINE1, SERPINF1, SERPINF2, SERPINH1, SESN3, SET, SFPQ, SFRP1, SFRP2, SFTPC, SGK1, SGK3, SH2D1A, SH3GLB1,
SHARPIN, SHC1, SHC3, SHH, SHMT1, SHOX, SIGLEC8, SIRPA, SIRT1, SIRT5, SLAMF6, SLC10A2, SLC12A1, SLC12A2, SLC12A3, SLC12A4, SLC12A5, SLC12A6, SLC12A7, SLC1A2, SLC1A3, SLC22A1, SLC22A2, SLC2A2, SLC40A1,
SLC4A1, SLC6A4, SLC9A1, SLK, SMAD1, SMAD2, SMAD3, SMAD4, SMAD5, SMAD7, SMAD9, SMARCA1, SMARCA4, SMARCB1, SMO, SMPD1, SMPD3, SMURF1, SNAI1, SNAP23, SNCA, SNIP1, SNX1, SNX15, SOAT2,
SOCS1, SOCS2, SOCS3, SOCS5, SOD1, SOX17, SOX2, SP1, SP100, SP3, SPARC, SPATA13, SPEN, SPHK1, SPI1, SPP1, SPRY1, SPRY2, SPRY4, SPTA1, SPTAN1, SQSTM1, SRC, SREBF1, SRGN,
SRSF1, SSH1, SSPN, ST14, ST6GAL2, STAB1, STAMBP, STARD4, STARD5, STAT1, STAT3, STAT4, STAT5A, STAT5B, STAT6, STC1, STEAP1, STIM1, STIM2, STK10, STK11, STK4, STX2, SULT2B1, SVIL,
SYK, TAAR5, TAB1, TACR1, TACSTD2, TAF1, TAL1, TAOK2, TAP1, TAS2R14, TAS2R16, TAS2R39, TAS2R50, TBC1D14, TBC1D4, TBX21, TBX3, TBXT, TCF20, TCF3, TCF7L2, TCL1B, TDG, TEC, TEK,
TERF2IP, TERT, TF, TFAM, TFAP2A, TFAP2B, TFCP2, TFEB, TFF1, TFF3, TFPI, TFRC, TGFB1, TGFB3, TGFBR2, TGM2, TH, THBD, THBS1, THBS4, THNSL2, THPO, THY1, TIA1, TIAL1,
TIAM1, TICAM1, TIMP1, TIMP2, TIRAP, TJP1, TKTL1, TLN2, TLR1, TLR2, TLR3, TLR4, TLR5, TLR6, TLR7, TLR8, TLR9, TMPRSS11D, TMPRSS2, TMSB4X, TMTC1, TMTC2, TNF, TNFRSF10A, TNFRSF10B,
TNFRSF11A, TNFRSF11B, TNFRSF12A, TNFRSF1A, TNFRSF21, TNFRSF4, TNFRSF9, TNFSF10, TNFSF11, TNFSF13, TNFSF13B, TNFSF14, TNFSF4, TNFSF9, TNIP1, TNK1, TNK2, TNN, TOPBP1, TOPORS, TP53, TP63, TP73, TPH2, TRA,
TRAF2, TRAF6, TRB, TRD, TRG, TRIM32, TRIM33, TRIM38, TRIM6, TRIP10, TRIP6, TRPA1, TRPC1, TRPC5, TRPC6, TRPC7, TRPM2, TRPM3, TRPM7, TRPM8, TRPV1, TRPV6, TSC1, TSC2, TSHR,
TSLP, TSPAN33, TSPEAR, TSPO, TWIST1, TXN, TYROBP, UBA5, UBASH3A, UBE2A, UBE2B, UBE2H, UBE2I, UBTF, UCP1, UCP2, UCP3, UGT1A1, UHMK1, UHRF1, UNG, UPF1, URM1, USF1, USF2,
USP1, VAMP2, VASP, VAV1, VAV2, VCAM1, VCL, VDR, VEGFA, VEGFC, VEGFD, VHL, VIM, VIP, VIPR2, VNN2, VWCE, VWF, WAS, WASF2, WASF3, WASL, WIF1, WNK1, WNK3,
WNK4, WNT1, WNT2, WNT3A, WNT5A, WT1, WTAP, WWOX, WWTR1, XBP1, XIAP, XRCC6, YAP1, YBX1, YES1, YWHAQ, YWHAZ, YY1, ZAP70, ZBTB16, ZBTB25, ZBTB4, ZBTB48, ZEB1, ZFP36,
ZMIZ1, ZMYM2, ZNF300, ZNF703
